# positive regulation of urothelial cell proliferation

Organism: Bos taurus
Source: Gene Ontology annotations
Aspect: biological process
Evidence codes: IEA electronic annotation

Any process that activates or increases the rate or extent of urothelial cell proliferation.

Genes annotated directly (1):
- FGF10 (fibroblast growth factor 10): involved in, IEA

Identifier: GO:0050677
Synonyms: up regulation of urothelial cell proliferation; up-regulation of urothelial cell proliferation; upregulation of urothelial cell proliferation
Parent terms: is a regulation of urothelial cell proliferation; is a positive regulation of epithelial cell proliferation
Regulates: positively regulates urothelial cell proliferation
